Organism: Candidozyma auris
Source: Gene Ontology annotations
Aspect: biological process
Evidence codes: IMP mutant phenotype

Genes annotated directly (1):
- ELM1: acts upstream of or within, IMP PMID:38904381

GO term: negative regulation of filamentous growth of a population of unicellular organisms
Any process that stops, prevents or reduces the frequency, rate or extent of filamentous growth of a population of unicellular organisms.
Identifier: GO:1900429
Synonyms: down regulation of filamentous growth of a population of unicellular organisms; down-regulation of filamentous growth of a population of unicellular organisms; downregulation of filamentous growth of a population of unicellular organisms
Parent terms: is a negative regulation of filamentous growth; is a regulation of filamentous growth of a population of unicellular organisms
Regulates: negatively regulates filamentous growth of a population of unicellular organisms
